upper arm
Mus musculus, Alliance of Genome Resources curated wild-type expression

Identifier: EMAPA:17424
Parent terms: is a stylopod; part of arm
Child terms with annotated genes: upper arm mesenchyme (206); humerus (441); upper arm muscle (115); upper arm bone (441)
Aspect: anatomical structure
Further genes annotated only to more specific terms: 680

Genes expressed here (9):
- Egfr (epidermal growth factor receptor): (TS23, RNA in situ) PMID:21267068
- Fgd1 (FYVE, RhoGEF and PH domain containing 1): (TS23, RNA in situ) PMID:21267068
- Gatm (glycine amidinotransferase (L-arginine:glycine amidinotransferase)): (TS23, RNA in situ) PMID:21267068
- Mapk15 (mitogen-activated protein kinase 15): (TS23, RNA in situ) PMID:21267068
- Mmp17 (matrix metallopeptidase 17): (TS22, knock-in reporter) PMID:28926609; (TS20, knock-in reporter) PMID:28926609
- Myod1 (myogenic differentiation 1): (TS23, RNA in situ) PMID:33347679
- Pkdcc (protein kinase domain containing, cytoplasmic): (TS21, RNA in situ) PMID:23792766
- Tnmd (tenomodulin): (TS25, RNA in situ) PMID:11357195
- Zfp704 (zinc finger protein 704): (TS22, knock-in reporter) PMID:17693064
